Organism: Homo sapiens
Source: miEAA, NPInter precursor

microRNAs (5):
hsa-mir-107, hsa-mir-191, hsa-mir-194-2, hsa-mir-26a-1, hsa-mir-320a

microRNA set: YWHAE
